microRNA set: Histone deacetylase inhibitor ITF2357
Species: Homo sapiens
Database: miEAA, SM2miR mature

microRNAs (2):
- hsa-miR-19a-3p
- hsa-miR-19b-3p
